Gene list: Murine lung infection with S.pneumoniae; significantly differentially expressed genes in host.
Species: Homo sapiens
Database: Enrichr library Enrichr Users Contributed Lists 2020
Set type: gene lists contributed by users
Resource: https://maayanlab.cloud/Enrichr

Genes (142):
- PF4 (platelet factor 4)
- TAGAP (T cell activation RhoGTPase activating protein)
- NME9 (NME/NM23 family member 9)
- LGALS9C (galectin 9C)
- XDH (xanthine dehydrogenase)
- CWC22 (CWC22 spliceosome associated protein)
- CAPSL (calcyphosine like)
- CIMIP2B (ciliary microtubule inner protein 2B)
- FN1 (fibronectin 1)
- AP1M2 (adaptor related protein complex 1 subunit mu 2)
- DEXI (Dexi homolog)
- ARHGAP15 (Rho GTPase activating protein 15)
- MSLN (mesothelin)
- IGFBP4 (insulin like growth factor binding protein 4)
- NFIL3 (nuclear factor, interleukin 3 regulated)
- FABP1 (fatty acid binding protein 1)
- IL16 (interleukin 16)
- BST1 (bone marrow stromal cell antigen 1)
- IL1R2 (interleukin 1 receptor type 2)
- SLC18B1 (solute carrier family 18 member B1)
- NINJ1 (ninjurin 1)
- ITGA4 (integrin subunit alpha 4)
- TAPBP (TAP binding protein)
- S100A8 (S100 calcium binding protein A8)
- DNAH9 (dynein axonemal heavy chain 9)
- DIXDC1 (DIX domain containing 1)
- CTSK (cathepsin K)
- IL3RA (interleukin 3 receptor subunit alpha)
- LRG1 (leucine rich alpha-2-glycoprotein 1)
- RNF144A (ring finger protein 144A)
- GIMAP6 (GTPase, IMAP family member 6)
- PRR15 (proline rich 15)
- SOCS1 (suppressor of cytokine signaling 1)
- IL1RN (interleukin 1 receptor antagonist)
- BCL3 (BCL3 transcription coactivator)
- ATP6V0D2 (ATPase H+ transporting V0 subunit d2)
- BATF2 (basic leucine zipper ATF-like transcription factor 2)
- ADORA2A (adenosine A2a receptor)
- GAS7 (growth arrest specific 7)
- LGALS9B (galectin 9B)
- FAM81A (family with sequence similarity 81 member A)
- C4B (complement C4B (Chido/Rodgers blood group))
- PRR5 (proline rich 5)
- PPM1E (protein phosphatase, Mg2+/Mn2+ dependent 1E)
- SAMD9L (sterile alpha motif domain containing 9 like)
- CXCL2 (C-X-C motif chemokine ligand 2)
- SLFN5 (schlafen family member 5)
- TMEM232 (transmembrane protein 232)
- OSBPL6 (oxysterol binding protein like 6)
- CXCL1 (C-X-C motif chemokine ligand 1)
- LRRC25 (leucine rich repeat containing 25)
- SP100 (SP100 nuclear body protein)
- IFIT2 (interferon induced protein with tetratricopeptide repeats 2)
- GABRB3 (gamma-aminobutyric acid type A receptor subunit beta3)
- ACSL1 (acyl-CoA synthetase long chain family member 1)
- NRGN (neurogranin)
- PSMB9 (proteasome 20S subunit beta 9)
- DAXX (death domain associated protein)
- ADCK1 (aarF domain containing kinase 1)
- IFIT1B (interferon induced protein with tetratricopeptide repeats 1B)
- CMBL (carboxymethylenebutenolidase homolog)
- ZBTB34 (zinc finger and BTB domain containing 34)
- MRPL14 (mitochondrial ribosomal protein L14)
- HERC6 (HECT and RLD domain containing E3 ubiquitin protein ligase family member 6)
- TMEM107 (transmembrane protein 107)
- BATF (basic leucine zipper ATF-like transcription factor)
- SLC15A2 (solute carrier family 15 member 2)
- ANXA8L1 (annexin A8 like 1)
- KLF2 (KLF transcription factor 2)
- B3GALNT1 (beta-1,3-N-acetylgalactosaminyltransferase 1 (Globoside blood group))
- PFN2 (profilin 2)
- CCL4L1 (C-C motif chemokine ligand 4 like 1)
- IFIT1 (interferon induced protein with tetratricopeptide repeats 1)
- TUBB2B (tubulin beta 2B class IIb)
- C4B_2 (complement component 4B (Chido/Rodgers blood group), copy 2)
- UPP1 (uridine phosphorylase 1)
- PARP9 (poly(ADP-ribose) polymerase family member 9)
- ALDH1A1 (aldehyde dehydrogenase 1 family member A1)
- CALHM2 (calcium homeostasis modulator family member 2)
- KIF21A (kinesin family member 21A)
- KCNRG (potassium channel regulator)
- S100A9 (S100 calcium binding protein A9)
- NLRP3 (NLR family pyrin domain containing 3)
- EFNB2 (ephrin B2)
- ENTPD1 (ectonucleoside triphosphate diphosphohydrolase 1)
- MXD1 (MAX dimerization protein 1)
- ECM1 (extracellular matrix protein 1)
- GABRP (gamma-aminobutyric acid type A receptor subunit pi)
- ANXA8 (annexin A8)
- CMPK2 (cytidine/uridine monophosphate kinase 2)
- SLC44A4 (solute carrier family 44 member 4)
- IGKC (immunoglobulin kappa constant)
- FABP7 (fatty acid binding protein 7)
- ZEB2 (zinc finger E-box binding homeobox 2)
- PARP12 (poly(ADP-ribose) polymerase family member 12)
- AOX1 (aldehyde oxidase 1)
- SELENBP1 (selenium binding protein 1)
- SLC11A1 (solute carrier family 11 member 1)
- IRF1 (interferon regulatory factor 1)
- IGFBP5 (insulin like growth factor binding protein 5)
- ARID5A (AT-rich interaction domain 5A)
- GAS1 (growth arrest specific 1)
- C4A (complement C4A (Chido/Rodgers blood group))
- PF4V1 (platelet factor 4 variant 1)
- RTP4 (receptor transporter protein 4)
- CXCR5 (C-X-C motif chemokine receptor 5)
- MYO5C (myosin VC)
- S100A4 (S100 calcium binding protein A4)
- DRC2 (dynein regulatory complex subunit 2)
- SLC31A2 (solute carrier family 31 member 2)
- PLA2G7 (phospholipase A2 group VII)
- CXCL3 (C-X-C motif chemokine ligand 3)
- IGLC7 (immunoglobulin lambda constant 7)
- IL36R (interleukin 36 receptor)
- LTB (lymphotoxin beta)
- SRGN (serglycin)
- FGL2 (fibrinogen like 2)
- ALDH3A2 (aldehyde dehydrogenase 3 family member A2)
- KIF6 (kinesin family member 6)
- GPR137B (G protein-coupled receptor 137B)
- SNTN (sentan, cilia apical structure protein)
- CDC42EP2 (CDC42 effector protein 2)
- ST14 (ST14 transmembrane serine protease matriptase)
- RIIAD1 (regulatory subunit of type II PKA R-subunit domain containing 1)
- CFAP43 (cilia and flagella associated protein 43)
- CD5L (CD5 molecule like)
- POU2AF1 (POU class 2 homeobox associating factor 1)
- CD79A (CD79a molecule)
- DRC12 (dynein regulatory complex subunit 12 homolog)
- DDX60 (DExD/H-box helicase 60)
- TTC29 (tetratricopeptide repeat domain 29)
- GIMAP4 (GTPase, IMAP family member 4)
- PSMB8 (proteasome 20S subunit beta 8)
- SCGB3A2 (secretoglobin family 3A member 2)
- JUNB (JunB proto-oncogene, AP-1 transcription factor subunit)
- CCL4L2 (C-C motif chemokine ligand 4 like 2)
- AGR3 (anterior gradient 3, protein disulphide isomerase family member)
- LGALS9 (galectin 9)
- CHST7 (carbohydrate sulfotransferase 7)
- TMPRSS4 (transmembrane serine protease 4)
- CCL4 (C-C motif chemokine ligand 4)
- ATP6V1C2 (ATPase H+ transporting V1 subunit C2)
